# phytochelatin 2 import into vacuole

Organism: Candida albicans SC5314
Source: Gene Ontology annotations
Aspect: biological process
Evidence codes: IEA electronic annotation

The directed movement of phytochelatin 2 (PC2) into the vacuole. Phytochelatin 2 is a glutathione-related peptide composed of (gamma-Glu-Cys)n-Gly where n=2, and where the Glu and Cys residues are linked through a gamma-carboxylamide bond.

Genes annotated directly (1):
- YCF1 (ATP-binding cassette glutathione S-conjugate transporter): acts upstream of or within, IEA

Identifier: GO:0036246
Synonyms: PC2 import into vacuole
Parent terms: is a oligopeptide transmembrane transport; is a phytochelatin import into vacuole
